RAET1G (Homo sapiens): relations recorded in curated interaction databases

RAET1G interacts with KLRK1 (IntAct/HPRD) [PMID 15240696, 18544572, 19424970, 19658097]; MICB (IntAct) [PMID 19658097]; ULBP1 (HPRD) [PMID 15240696].